Organism: Drosophila melanogaster
Source: Alliance of Genome Resources curated wild-type expression

Genes expressed here (24):
- anox (anorexia): (larval stage, in situ reporter) PMID:21917925
- CG2162 (uncharacterized protein): (third instar larval stage, in situ reporter) PMID:21800296
- Eaat2 (Excitatory amino acid transporter 2): (third instar larval stage, in situ reporter) PMID:21484805
- ey (eyeless): (third instar larval stage, in situ reporter) PMID:21800296
- Galphaq (G protein alpha subunit q): (third instar larval stage, in situ reporter) PMID:19089787
- Gr21a (Gustatory receptor 21a): (larval stage, in situ reporter) PMID:11257221
- Gr2a (Gustatory receptor 2a): (larval stage, in situ reporter) PMID:11257221
- hth (homothorax): (larval stage, immunohistochemistry) PMID:21801717
- kra (krasavietz): (third instar larval stage, in situ reporter) PMID:21800296
- lilli (lilliputian): (third instar larval stage, in situ reporter) PMID:11920714
- Or30a (Odorant receptor 30a): (larval stage, in situ reporter) PMID:15882644
- Or42a (Odorant receptor 42a): (larval stage, in situ reporter) PMID:15882644
- Or45b (Odorant receptor 45b): (larval stage, in situ reporter) PMID:15882644
- Or49a (Odorant receptor 49a): (larval stage, in situ reporter) PMID:15882644
- Or59a (Odorant receptor 59a): (larval stage, in situ reporter) PMID:15882644
- Or63a (Odorant receptor 63a): (larval stage, in situ reporter) PMID:15882644
- Or67b (Odorant receptor 67b): (larval stage, in situ reporter) PMID:15882644
- Or74a (Odorant receptor 74a): (larval stage, in situ reporter) PMID:15882644
- Or85c (Odorant receptor 85c): (larval stage, in situ reporter) PMID:15882644
- Or94b (Odorant receptor 94b): (larval stage, in situ reporter) PMID:15882644
- orb (oo18 RNA-binding protein): (third instar larval stage, in situ reporter) PMID:21800296
- Slob (Slowpoke binding protein): (third instar larval stage, in situ reporter) PMID:24133277
- Tdc2 (Tyrosine decarboxylase 2): (third instar larval stage, in situ reporter) PMID:24752702
- Tsp42Ef (Tetraspanin 42Ef): (third instar larval stage, in situ reporter)

Further genes annotated to more specific terms (17):
DIP-epsilon Fkbp14 Moe Myo31DF Or13a Or1a Or22c Or24a Or33a Or33b Or35a Or42b Or45a Or47a Or82a Or83a sfl

Structure: embryonic/larval antennal lobe
Paired synaptic neuropil domain of the larval deutocerebrum, located ventral to the mushroom body, that is the major target of innervation for axons carried by the antennal nerve. It is also connected to the antero-basal tract (ABT). Its posterior boundary contacts the lateral accessory lobe, ventromedial cerebrum, ventrolateral protocerebrum and periesophageal neuropils. It is the larval counterpart of the adult antennal lobe, and consists of around 22 glomeruli.
Identifier: FBbt:00007127
Synonyms: antennal compartment; BA; baso-anterior synaptic neuropil domain; basoanterior compartment; LAL; larval AL
Parent terms: is a antennal lobe; is a larval sensory compartment; part of larval deutocerebrum
Child terms with annotated genes: embryonic/larval antennal lobe glomerulus (26)
